Organism: Sus scrofa
Source: Gene Ontology annotations
Aspect: molecular function
Evidence codes: IEA electronic annotation

Genes annotated directly: enables, IEA (8):
- ACTB (actin beta)
- CTDP1 (CTD phosphatase subunit 1)
- DLL1 (delta like canonical Notch ligand 1)
- DNAJA1 (DnaJ heat shock protein family (Hsp40) member A1)
- MDFIC (MyoD family inhibitor domain containing)
- NPM1 (nucleophosmin 1)
- SMARCA4 (SWI/SNF related, matrix associated, actin dependent regulator of chromatin, subfamily a, member 4)
- SMARCB1 (SWI/SNF related, matrix associated, actin dependent regulator of chromatin, subfamily b, member 1)

GO term: Tat protein binding
Binding to Tat, a viral transactivating regulatory protein from the human immunodeficiency virus, or the equivalent protein from another virus.
Identifier: GO:0030957
Parent terms: is a RNA polymerase II-specific DNA-binding transcription factor binding
